Organism: Schizosaccharomyces pombe
Source: Gene Ontology annotations
Aspect: cellular component
Evidence codes: IDA direct assay

Genes annotated directly (1):
- peg1 (CLASP family microtubule-associated protein): is active in, IDA (existence overlaps mitotic metaphase) PMID:18061564

GO term: cytoplasmic microtubule minus-end
A microtubule minus end that is part of a cytoplasmic microtubule.
Identifier: GO:0062194
Parent terms: is a microtubule minus-end; part of cytoplasmic microtubule
